Disease: Trigonocephaly 2
Species: Rattus norvegicus
Database: Rat Genome Database disease ontology annotations
Identifier: DOID:9005762
Synonyms: TRIGNO2
Parent terms: is a Nonsyndromic Trigonocephaly
Evidence codes: ISO sequence orthology

Genes annotated directly (1):
- Frem1 (Fras1 related extracellular matrix 1): ISO from OMIM; ISO from ClinVar PMID:21507892
